# deoxyribonucleoside binding (GO:0032546)

Organism: Mus musculus
Source: miEAA, GO Annotations indirect mature

microRNAs (2):
mmu-miR-3065-5p mmu-miR-338-5p
